Organism: Danio rerio
Source: Gene Ontology annotations
Aspect: molecular function
Evidence codes: IBA biological aspect of ancestor; IDA direct assay; IEA electronic annotation

Genes annotated directly (4):
- glra1 (glycine receptor, alpha 1): enables, IDA PMID:11274795; IEA
- glra4a (glycine receptor, alpha 4a): enables, IDA PMID:11274795
- glra3 (glycine receptor, alpha 3): contributes to, IBA
- glrba (glycine receptor, beta a): enables, IEA

GO term: extracellularly glycine-gated chloride channel activity
Enables the transmembrane transfer of a chloride ion by a channel that opens when glycine is bound by the channel complex or one of its constituent parts on the extracellular side of the plasma membrane.
Identifier: GO:0016934
Synonyms: extracellular-glycine-gated chloride channel activity
Parent terms: is a inhibitory extracellular ligand-gated monoatomic ion channel activity; is a chloride channel activity; is a extracellularly glycine-gated ion channel activity; is a ligand-gated monoatomic anion channel activity
